# opportunistic bacterial infectious disease

Organism: Saccharomyces cerevisiae S288C
Source: Alliance of Genome Resources disease annotations
Evidence codes: IEA electronic annotation

A bacterial infectious disease that results in infection by bacteria in individuals whose host defense mechanisms have been compromised.

Associated genes (4):
- SWI3 (Swi3p): implicated via orthology, IEA based on mor (Dme)
- SNF2 (SWI/SNF catalytic subunit SNF2): implicated via orthology, IEA based on brm (Dme)
- STH1 (RSC chromatin remodeling complex ATPase subunit STH1): implicated via orthology, IEA based on brm (Dme)
- RSC8 (Rsc8p): implicated via orthology, IEA based on mor (Dme)

Identifier: DOID:0050340
Parent terms: is a bacterial infectious disease
